congenital myasthenic syndrome 2A
Homo sapiens, Alliance of Genome Resources disease annotations

A congenital myasthenic syndrome characterized by autosomal dominant inheritance of postsynaptic neuromuscular junction defects, early-onset progressive muscle weakness, and prolonged opening and activity of the acetylcholine receptor channel that has material basis in heterozygous mutation in the CHRNB1 gene on chromosome 17p13.

Identifier: DOID:0110681
Synonyms: CMS2A; CMS IIA; congenital myasthenic syndrome 2A slow-channel
Parent terms: is a autosomal dominant disease; is a congenital myasthenic syndrome
Evidence codes: IAGP association of genotype and phenotype

Associated genes (1):
- CHRNB1 (cholinergic receptor nicotinic beta 1 subunit): implicated, IAGP
